# magnesium ion transmembrane transporter activity

Organism: Caenorhabditis elegans
Source: Gene Ontology annotations
Aspect: molecular function
Evidence codes: IEA electronic annotation

Enables the transfer of magnesium (Mg) ions from one side of a membrane to the other.

Genes annotated directly (1):
- nipa-1 (Magnesium transporter NIPA2): enables, IEA

Further genes annotated to more specific terms (1):
- D1007.15 (Cation-transporting P-type ATPase C-terminal domain-containing protein;Cation_ATPase_C domain-containing protein)

Identifier: GO:0015095
Parent terms: is a metal ion transmembrane transporter activity
Child terms with annotated genes: P-type magnesium transporter activity (1)
